Gastric hyperplastic polyp
Homo sapiens, DisGeNET, all sources

UMLS: C0878649
Class: Disease or Syndrome

Score below 0.1, mostly text-mined (7):
- TP53 (tumor protein p53)
- CCND1 (cyclin D1)
- CDKN1A (cyclin dependent kinase inhibitor 1A)
- CDKN2A (cyclin dependent kinase inhibitor 2A)
- PIK3CA (phosphatidylinositol-4,5-bisphosphate 3-kinase catalytic subunit alpha)
- SLC12A9 (solute carrier family 12 member 9)
- H3P10 (H3 histone pseudogene 10)
